microRNA set: GO0007265 ras protein signal transduction
Species: Homo sapiens
Database: miEAA, miRWalk GO mature

microRNAs (162):
hsa-miR-96-5p, hsa-miR-28-5p, hsa-miR-18a-3p, hsa-miR-320a-3p, hsa-miR-107, hsa-miR-504-5p, hsa-miR-433-3p, hsa-miR-877-3p, hsa-miR-208b-3p, hsa-miR-197-3p, hsa-miR-146b-5p, hsa-miR-182-5p, hsa-miR-200c-3p, hsa-miR-30d-5p, hsa-miR-15b-5p, hsa-miR-519c-3p, hsa-miR-299-5p, hsa-miR-132-3p, hsa-miR-1229-3p, hsa-miR-183-5p, hsa-miR-652-3p, hsa-miR-345-5p, hsa-miR-143-3p, hsa-miR-186-5p, hsa-miR-639,
hsa-miR-181c-5p, hsa-miR-363-3p, hsa-miR-20a-3p, hsa-miR-92a-3p, hsa-miR-25-3p, hsa-miR-503-5p, hsa-miR-671-5p, hsa-miR-92b-3p, hsa-miR-519d-3p, hsa-miR-520a-3p, hsa-miR-612, hsa-miR-205-5p, hsa-miR-148b-3p, hsa-miR-215-5p, hsa-miR-125a-5p, hsa-miR-941, hsa-miR-17-5p, hsa-miR-200b-3p, hsa-miR-378a-3p, hsa-miR-20b-5p, hsa-miR-519a-3p, hsa-miR-141-3p, hsa-miR-4326, hsa-miR-204-5p, hsa-miR-372-3p,
hsa-miR-128-3p, hsa-miR-222-3p, hsa-miR-192-5p, hsa-miR-1285-3p, hsa-miR-24-3p, hsa-miR-20a-5p, hsa-miR-99a-5p, hsa-miR-1296-5p, hsa-miR-425-5p, hsa-miR-1-3p, hsa-miR-150-5p, hsa-miR-30b-5p, hsa-miR-30c-5p, hsa-miR-7-5p, hsa-miR-663a, hsa-miR-208a-3p, hsa-miR-27a-3p, hsa-miR-106b-5p, hsa-miR-130b-3p, hsa-miR-335-5p, hsa-miR-484, hsa-miR-30a-5p, hsa-miR-519e-3p, hsa-let-7g-5p, hsa-let-7a-5p,
hsa-miR-103a-3p, hsa-miR-320b, hsa-miR-23b-3p, hsa-miR-200a-3p, hsa-miR-615-3p, hsa-miR-605-5p, hsa-miR-455-3p, hsa-miR-302a-3p, hsa-miR-15a-5p, hsa-miR-217-5p, hsa-let-7e-5p, hsa-miR-221-3p, hsa-miR-675-5p, hsa-miR-505-5p, hsa-miR-296-3p, hsa-miR-590-3p, hsa-miR-34a-5p, hsa-miR-940, hsa-miR-155-5p, hsa-miR-145-5p, hsa-miR-376a-3p, hsa-miR-483-5p, hsa-miR-515-3p, hsa-miR-19b-3p, hsa-miR-429,
hsa-miR-744-5p, hsa-miR-657, hsa-let-7c-5p, hsa-miR-378a-5p, hsa-miR-16-5p, hsa-miR-622, hsa-miR-520h, hsa-miR-193b-3p, hsa-let-7f-5p, hsa-miR-212-3p, hsa-miR-423-5p, hsa-miR-29a-3p, hsa-miR-885-5p, hsa-miR-302d-3p, hsa-miR-199a-3p, hsa-miR-380-5p, hsa-miR-654-3p, hsa-miR-589-3p, hsa-miR-93-3p, hsa-miR-497-5p, hsa-miR-98-5p, hsa-miR-106a-5p, hsa-miR-10b-5p, hsa-miR-766-3p, hsa-miR-146a-5p,
hsa-miR-124-3p, hsa-miR-485-5p, hsa-miR-324-5p, hsa-miR-32-5p, hsa-miR-26b-5p, hsa-miR-361-5p, hsa-miR-1301-3p, hsa-miR-126-3p, hsa-miR-520b-3p, hsa-miR-125b-5p, hsa-miR-424-5p, hsa-miR-21-5p, hsa-miR-298, hsa-miR-33a-5p, hsa-miR-101-3p, hsa-miR-31-5p, hsa-miR-140-5p, hsa-miR-1260b, hsa-miR-181d-5p, hsa-miR-214-3p, hsa-miR-942-5p, hsa-miR-374a-5p, hsa-miR-370-3p, hsa-miR-454-3p, hsa-miR-572,
hsa-miR-608, hsa-miR-149-5p, hsa-miR-423-3p, hsa-miR-122-5p, hsa-miR-193b-5p, hsa-miR-181a-5p, hsa-miR-769-5p, hsa-miR-100-5p, hsa-miR-519b-3p, hsa-miR-26a-5p, hsa-let-7b-5p, hsa-miR-93-5p
